# Valine Leucine Isoleucine degradation

Organism: Homo sapiens
Source: INOH, ConsensusPathDB

Genes (32):
HSD17B10, MCCC1, ALDH1A2, HMGCS2, ALDH3A2, EHHADH, MCCC2, ALDH1A1, ACADS, ACAA2, PCCA, ALDH6A1, BCAT2, AUH, ECHS1, OXCT1, PCCB, HMGCS1, ALDH9A1, ALDH1B1, ACADM, IVD, HMGCL, ALDH7A1, BCAT1,
ACAA1, HIBADH, HADHB, ACAD11, ALDH2, HADHA, HADH
